# zinc ion transmembrane transport

Organism: Homo sapiens
Source: Harmonizome dataset GO Biological Process Annotations
Set type: biological process
Association: gene-biological process associations from curated gene annotations
Measurement: association by literature curation

A process in which a zinc ion is transported from one side of a membrane to the other by means of some agent such as a transporter or pore. (Gene Ontology, GO_0071577)

Genes (14):
SLC30A1, SLC30A3, SLC30A4, SLC30A5, SLC30A6, SLC30A8, SLC39A1, SLC39A12, SLC39A13, SLC39A14, SLC39A2, SLC39A3, SLC39A4, SLC39A6

Link: http://amigo.geneontology.org/amigo/term/GO:0071577
